Organism: Drosophila melanogaster
Source: TFLink, small- and large-scale evidence

Targets (25):
- chn (charlatan)
- Tcs5 (Threonyl-carbamoyl synthesis 5)
- CG13896 (uncharacterized protein)
- gw (gawky)
- CG6565 (uncharacterized protein)
- HmgZ (HMG protein Z)
- fray (frayed)
- Cp190 (Centrosomal protein 190kD)
- Bdp1 (B double prime 1)
- Fkbp14 (FK506-binding protein 14)
- CG4338 (uncharacterized protein)
- RpS3A (Ribosomal protein S3A)
- CG8079 (uncharacterized protein)
- Asator (asator)
- Sox102F (Sox102F)
- CG34126-RB
- CG34126 (uncharacterized protein)
- ph-p (polyhomeotic proximal)
- CG8892 (uncharacterized protein)
- CHMP2B (Charged multivesicular body protein 2b)
- Nup37 (Nucleoporin 37kD)
- CG1888 (uncharacterized protein)
- mRpL41 (mitochondrial ribosomal protein L41)
- CG32115 (uncharacterized protein)
- RpS27 (Ribosomal protein S27)

Transcription factor: chif (chiffon)
